Relations of Homo sapiens WIPF1 in MSigDB transcription factor motif sets, through Pathway Commons

WIPF1 has its expression controlled by DDIT3; ETS2; FOXO4; GABPA; GABPB2; MEIS1; STAT5A; STAT5B.